2-oxobutyrate catabolic process
Rattus norvegicus, Gene Ontology annotations

The chemical reactions and pathways resulting in the breakdown of 2-oxobutyrate, the anion of the organic acid 2-oxobutyric acid, which contains a ketone group on carbon 2.

Identifier: GO:0019606
Synonyms: 2-oxobutyrate breakdown; 2-oxobutyrate catabolism; 2-oxobutyrate degradation; alpha-ketobutyrate catabolic process; alpha-ketobutyrate catabolism
Parent terms: is a short-chain fatty acid catabolic process
Aspect: biological process
Evidence codes: IDA direct assay

Genes annotated directly (1):
- Phyh (phytanoyl-CoA 2-hydroxylase): involved in, IDA PMID:10588950
